microRNA set: positive regulation of endocytosis (GO:0045807)
Species: Mus musculus
Database: miEAA, GO Annotations indirect mature

microRNAs (53):
- mmu-miR-124-3p
- mmu-miR-706
- mmu-miR-1192
- mmu-miR-146a-5p
- mmu-miR-324-3p
- mmu-miR-499-5p
- mmu-miR-362-5p
- mmu-miR-200b-3p
- mmu-miR-204-5p
- mmu-miR-129-5p
- mmu-miR-128-3p
- mmu-miR-9-5p
- mmu-miR-21a-3p
- mmu-miR-541-5p
- mmu-miR-758-3p
- mmu-miR-29a-3p
- mmu-miR-30e-5p
- mmu-miR-875-3p
- mmu-miR-340-5p
- mmu-miR-1929-5p
- mmu-miR-125b-2-3p
- mmu-miR-490-3p
- mmu-miR-34a-3p
- mmu-miR-203-3p
- mmu-miR-17-5p
- mmu-miR-223-3p
- mmu-miR-2183
- mmu-miR-466d-3p
- mmu-miR-122-5p
- mmu-miR-301b-3p
- mmu-miR-34b-5p
- mmu-miR-1958
- mmu-miR-495-3p
- mmu-miR-5114
- mmu-miR-211-5p
- mmu-miR-466a-3p
- mmu-miR-7a-1-3p
- mmu-miR-124-5p
- mmu-miR-297a-5p
- mmu-miR-200a-3p
- mmu-miR-1943-5p
- mmu-miR-134-5p
- mmu-miR-539-5p
- mmu-miR-199a-3p
- mmu-miR-694
- mmu-miR-19b-3p
- mmu-miR-7a-2-3p
- mmu-miR-7b-5p
- mmu-miR-199b-3p
- mmu-miR-181a-5p
- mmu-miR-425-5p
- mmu-miR-34a-5p
- mmu-miR-26a-5p
